Organism: Drosophila melanogaster
Source: Alliance of Genome Resources curated wild-type expression

Genes expressed here (1):
- tll (tailless): (embryonic stage 10, in situ reporter) PMID:12835380; (embryonic stage 11, in situ reporter) PMID:12835380; 1 more

Structure: Pcd8 neuroblast
Neuroblast 8 of the dorsal central protocerebrum.
Identifier: FBbt:00005871
Parent terms: is a dorsal central protocerebral neuroblast
